nucleoside triphosphate diphosphatase activity
Xenopus tropicalis, Gene Ontology annotations

Catalysis of the reaction: a nucleoside triphosphate + H2O = a nucleotide + H+ + diphosphate.

Identifier: GO:0047429
Synonyms: nucleoside-triphosphate diphosphatase activity; nucleoside-triphosphate diphosphohydrolase activity; nucleoside-triphosphate pyrophosphatase activity
Parent terms: is a pyrophosphatase activity
Child terms with annotated genes: dUTP diphosphatase activity (1); 8-oxo-7,8-dihydroguanosine triphosphate pyrophosphatase activity (2); dATP diphosphatase activity (1); 8-oxo-7,8-dihydrodeoxyguanosine triphosphate pyrophosphatase activity (1); dITP diphosphatase activity (1); ITP diphosphatase activity (1); XTP diphosphatase activity (1); dCTP diphosphatase activity (1)
Aspect: molecular function
Evidence codes: IBA biological aspect of ancestor; IEA electronic annotation

Genes annotated directly (5):
- asmtl (acetylserotonin O-methyltransferase like): enables, IEA; IBA
- dctpp1 (dCTP pyrophosphatase 1): enables, IEA
- enpp3 (ectonucleotide pyrophosphatase/phosphodiesterase 3): enables, IEA; IBA
- itpa (inosine triphosphatase): enables, IEA
- nudt15 (nudix hydrolase 15): enables, IEA

Further genes annotated to more specific terms (2):
nudt1, dut
